# PMC3091695__F3

Organism: Homo sapiens
Source: Harmonizome dataset PFOCR Pathway Figure Associations 2023
Set type: pathway

Stress-induced pathways in the PVN of the hypothalamus of DBA/2J (A) and C57BL/6 (B) mice (Pathway Figure Optical Character Recognition, )

Genes (11):
ADCY2, RGS2, APP, NFATC1, NME1, GNAO1, EGF, PAK2, SPRY2, GNAI2, TNF

Study: PMC3091695
Link: https://pfocr.wikipathways.org/figures/PMC3091695__F3.html
